Kinase: TAOK2 (TAO kinase 2)
Species: Homo sapiens
Database: KEA3, BioGRID 2021 library
Content: binding partners from BioGRID

Interacting proteins (32):
ABITRAM, CIC, CIDEB, CKM, EGLN3, ESR1, ESR2, IGF1R, KCNS3, KLHL12, KRTAP6-3, LMBR1L, LTBR, LTC4S, MAP2K3, MAP2K6, MAP3K7, MAPRE1, MAPRE3, NMUR2, PCDHB16, PIM1, RCHY1, SLC39A8, SQSTM1,
STK25, TH, TNFAIP3, TUBA1A, TUBB, USF1, ZDHHC1
